# nutrient uptake: decreased (arginine)

Organism: Saccharomyces cerevisiae S288C
Source: Saccharomyces Genome Database phenotype annotations

Genes whose perturbation gives this phenotype (1):
- BTN2 (Btn2p): overexpression, classical genetics PMID:12456008

Parent terms: is a nutrient uptake: decreased
